Organism: Homo sapiens
Source: DisGeNET, all sources
Class: Disease or Syndrome

Score below 0.1, mostly text-mined (6):
- ITGB2 (integrin subunit beta 2)
- TAC1 (tachykinin precursor 1)
- TRBV20OR9-2 (T cell receptor beta variable 20/OR9-2 (non-functional))
- CCRL2 (C-C motif chemokine receptor like 2)
- EIF2AK1 (eukaryotic translation initiation factor 2 alpha kinase 1)
- CCHCR1 (coiled-coil alpha-helical rod protein 1)

Disease: Chronic dermatitis
UMLS: C0262975
